Organism: Homo sapiens
Source: CellMarker 2.0
Tissue: Nasal polyp
Condition: normal

Marker genes (5):
- CD3D (CD3 delta subunit of T-cell receptor complex): experiment (PMID 33326802)
- CD3G (CD3 gamma subunit of T-cell receptor complex): experiment (PMID 33326802)
- CD8A (CD8 subunit alpha): experiment (PMID 33326802)
- CTLA4 (cytotoxic T-lymphocyte associated protein 4): experiment (PMID 33326802)
- TRAT1 (T cell receptor associated transmembrane adaptor 1): experiment (PMID 33326802)

Cell type: T cell, Nasal polyp
Cell Ontology: CL:0000084
Papers: Mechanisms and biomarkers of inflammatory endotypes in chronic rhinosinusitis without nasal polyps. The Journal of allergy and clinical immunology 2020 (PMID 33326802)
